# Breast_Singer08_39genes

Organism: Homo sapiens
Source: GeneSigDB
Tissue: Breast
Study organism: Human
Platform: Custom cDNA Array
Source paper: PMID 17899370, Table11

Table 1 Genes up-regulated in breast cancer-derived stromal fibroblasts Ratio describes the relative expression of a gene as the ratio signal intensity in tumor-derived stomal fibroblasts/signal intensity in fibroblasts derived from non-malignant breast tissue. Difference indicates the absolute difference of array spot densities (in arbitraty units) between both groups

Genes (35):
AKR1C1, AQP7, ASNS, CANX, CDK1, CEP250, CHAF1A, CLOCK, CSF2, CTSL, DDX42, EEF1A1, EPHB4, GLB1, GNAQ, GRM7, IMPDH1, MAPK4, MATK, PDE7B, PES1, PTPRD, RGPD5, RPS12, SERPINF1,
SF3B2, SNRNP70, SPP1, SSPN, SYNGR3, TAPBP, TJP1, TNNI2, TSPAN31, WARS1
